Organism: Homo sapiens
Source: Harmonizome dataset CCLE Cell Line Gene CNV Profiles
Set type: cell line
Association: gene-cell line associations by copy number variation of gene across cell lines
Measurement: copy number variation by microarray

High copy number (88):
C1QL3, PTER, SLC6A13, MGC27382, SEPTIN9, MSRA, MB21D2, ZNF883, SYT2, SLC4A4, JARID2, MAPK10, ETS1, FHAD1, MLIP, FHIT, SYK, NCALD, CASC15, PIK3R3, BIN1, PDPR, ZMIZ1, C5orf46, SCGB3A2,
SPINK6, SPINK14, SPINK7, SPINK13, USP25, SPINK5, MIR548F3, LRBA, OR2T29, PSG3, SNX29P2, CEP350, FAM163A, TOR1AIP2, TOR1AIP1, LINGO2, NPHS2, TDRD5, RGSL1, LINC00272, GLUL, TEDDM1, LHX4-AS1, FLJ23867, QSOX1,
LHX4, RPTOR, ZNF648, RNASEL, LOC284648, RGS16, RGS8, ANGPTL1, MIR3121, TOR3A, FAM20B, MIR4424, TEX35, C1orf220, DHX9, SERTAD4-AS1, KIAA1614, RALGPS2, SERTAD4, STX6, RGS2, LINC01699, MR1, RGS13, IER5,
RGS1, SYT14, NPL, PTGS2, PLA2G4A, SHCBP1L, BRINP2, ABL2, PAPPA2, MIR488, CACNA1E, RASAL2-AS1, LOC730102

Low copy number (597):
TM9SF3, TXNRD1, TEX26-AS1, SLC5A8, EID3, PALS2, KIF1B, CLEC19A, TMC7, COQ7, ITPRIPL2, SYT17, HAPSTR1, MIR4718, RRN3, MIR3180-4, MIR484, PLA2G10, ERCC4, BFAR, MRTFB, MIR193B, MIR365A, ARL6IP1, MPV17L,
MARF1, BCAR4, RSL1D1, LITAF, CEP20, TNFRSF17, TVP23A, NUBP1, DEXI, ATF7IP2, GSPT1, RMI2, SI, VPS35L, GDE1, CCP110, TMC5, TMEM186, TMEM114, METTL22, LYRM1, ZP2, ANKS4B, ABCA15P, CRYM,
LDAF1, DCUN1D3, LOC81691, THUMPD1, ACSM3, ERI2, SMG1, RPS15A, NTAN1, ZC3H7A, MLST8, PGP, RNPS1, ECI1, MIR3677, BRICD5, MIR4717, DNASE1L2, MIR940, E4F1, UMOD, PDILT, TNP2, PRM2, PRM3,
PRM1, SOCS1, EMP2, SNORA78, SNHG9, RPS2, SNORA10, SNORA64, MIR3180-5, RAB26, MIR4516, SNORD60, SYNGR3, NDUFB10, RPL3L, MSRB1, NPW, ZNF598, RNF151, FAHD1, MEIOB, MIR3177, LOC652276, FLJ42627, ULK2,
ERVK13-1, HS3ST6, LINC00254, MIR3178, CEMP1, AMDHD2, TBC1D24, TEDC2, ATP6V0C, NTN3, ABCA17P, CCNF, ABCA3, KCTD5, PDPK1, DDX11L10, ACSM1, KRTAP2-1, SHLD2P3, MOSMO, UQCRC2, VWA3A, RRN3P1, PARN, IGFALS,
NUBP2, SPSB3, TRAF7, CASKIN1, GP2, CIITA, ABCC6P2, CLEC16A, XYLT1, NHERF2, NTHL1, GFER, NOXO1, MIR1225, PKD1, TBL3, HAGH, JPT2, UQCC4, UNKL, TSR3, GNPTG, CCDC154, PRSS27, SRRM2-AS1,
KNOP1, GPRC5B, PMM2, CPPED1, DNAH3, PDZD9, TXNDC11, IGSF6, ACSM5, SOX8, LMF1, FBXL16, ANTKMT, METRN, HAGHL, CIAO3, CCDC78, GAB1, EME2, NME3, MRPS34, TEKT5, TTTY14, BAIAP3, C1QTNF8,
SSTR5, SSTR5-AS1, TSC2, CLCN7, TMEM204, PRSS21, PRSS33, ZG16B, SRRM2, FLYWCH2, ELOB, PRSS41, PRSS30P, PRSS22, NOMO2, USP7, CDR2, NPIPB5, SMG1P1, DNAJA3, VASN, HMOX2, SNN, SLC18A2, ZSCAN10,
TNFRSF12A, HCFC1R1, CLDN9, CLDN6, MMP25, BICDL2, THOC6, LOC100128770, PAQR4, KREMEN2, GREP1, PKMYT1, FLYWCH1, CORO7, GNG13, PRR25, NAGPA-AS1, NAGPA, C16orf89, EEF2KMT, ALG1, METTL9, SEC14L5, WDR24, WFIKKN1,
MCRIP2, METTL26, NQO1, NOB1, MIR1538, RRN3P3, UBE2I, CRAMP1, EEF2K, RNASE2, TPSB2, TPSAB1, ABAT, ZNF205-AS1, ZNF205, ZNF213, DAAM1, VPS4A, NIP7, COG8, TMED6, PDF, TERF2, POLR3E, ACSM2A,
DNAAF8, SMIM22, SEPTIN12, ZNF500, NMRAL1, UBN1, C16orf96, CDIP1, ROGDI, BMERB1, IL32, PAM16, GLIS2, CORO7-PAM16, LOC100507501, TFAP4, RHBDL1, NFAT5, MAPK8IP3, MIR140, PTX4, MIR662, MIR1972-1, MIR1972-2, OR1F1,
OR1F2P, ZNF200, ZNF263, TIGD7, ZNF75A, LINC00921, EDC4, NRN1L, DPEP3, SLC12A4, CTRL, LCAT, PSMB10, IQCK, C16orf86, ENKD1, THAP11, NUTF2, ACSM2B, PIGQ, NHLRC4, NUDT16L1, ANKS3, MGRN1, UBALD1,
DECR2, NFATC3, ESRP2, CYB5B, STUB1, JMJD8, WDR90, RHOT2, PRR35, PKD1P1, SLC35F4, TPSD1, CHTF8, HAS3, CLEC18A, EXOC3L1, MATCAP1, NOL3, HSF4, FBXL8, MIR328, E2F4, ELMO3, FBXL9P, TMEM208,
PLEKHG4, SLC9A5, FHOD1, TPPP3, KCTD19, LRRC36, CIAO2B, DYNC1LI2, NAE1, TERB1, CES4A, CA7, PDP2, CDH16, RRAD, PSKH1, MSLN, ACD, PARD6A, AGRP, HSD11B2, ZDHHC1, MEFV, ZSCAN32, OR2C1,
MTRNR2L4, ZNF174, IFT38, C16orf90, SLC38A7, NLRC3, PLA2G15, DPEP2, GOT2, SNTB2, RIPOR1, GFOD2, CENPT, SLX4, CHTF18, ZNF385B, ADCY9, MIR3176, CAPN15, MIR5587, LINC00235, ABCC6, RNASE2CP, UTP4, CES3,
ABCC6P1, TELO2, TRADD, B3GNT9, LINC00920, CDH5, BEAN1, PHAF1, CBFB, ZNF597, NAA60, CARMIL2, SNORA50A, SNORA46, SETD6, NDRG4, ATP6V0D1, SLC7A6, GINS3, DDX28, LOC100134368, NME4, PGAP6, MIR138-2, RANBP10,
TSNAXIP1, GLYR1, ABCC1, TK2, SRL, TANGO6, IFT140, CMTM2, CMTM3, CKLF-CMTM1, CMTM4, CKLF, CMTM1, PDXDC2P-NPIPB14P, SLC7A6OS, ARL2BP, CCL22, PRSS54, PSME3IP1, RSPRY1, DDX3Y, SMPD3, MT3, MT4, MT1L,
MT1M, MT1DP, MT1JP, MT1E, BBS2, MT1A, MT2A, MT1F, MT1B, MT1X, MT1H, MT1IP, MT1G, DUS2, MRPL28, POLR2C, COQ9, DOK4, CCDC102A, ADGRG1, ADGRG5, CCL17, CIAPIN1, CTCF, CARHSP1,
SLC12A3, HERPUD1, CES2, KATNB1, PPL, RAB40C, RAB11FIP3, WWP2, ZNF319, USB1, MMP15, CFAP263, CFAP20, CSNK2A2, APOOP5, AMFR, OGFOD1, NUDT21, MIR3935, GNAO1-AS1, GNAO1, LOC283856, HBM, HBA1, HBQ1,
HBA2, ADGRG3, CX3CL1, ZFP90, SNX29P1, GRIN2A, DRC7, POLR3K, SNRNP25, CPNE2, DNAJA2, NETO2, CDH11, CAPNS2, CNOT1, NLRC5, NUP93, HDIP1, ORC6, VPS35, MYLK3, N4BP1, DNASE1, NOMO3, PHKB,
ABCC11, LOC100507577, SIAH1, PRMT7, LPCAT2, SLC6A2, RNA5SP411, LUC7L, SPMIP8, CDH3, CETP, GPT2, TP63, CDH8, RPUSD1, C16orf78, CBLN1, CNGB1, LINC02167, ARHGDIG, PDIA2, IRX6, CDH1, HBZ, MPG,
ANKRD26P1, UBE2MP1, LOC100130700, TRAP1, LINC00922, ABCC12, LONP2, LOC283914, NOMO1, NPIPA1, PLLP, CES1P2, MIR548W, ITFG1, NPRL3, CES5A, SHCBP1, RHBDF1, LOC146481, FLI1, MMP2, RGS11, PDXDC1, ADCY8, AXIN1,
FAM234A, IRX3, IRX5, CRNDE, LINC00398, USPL1, OTOA, PCDH15, KIFC3, CREBBP, LOC643802, CYLD, AKTIP, KRT33B, RPGRIP1L, SNX20, NOD2, SALL1, BRD7, ADCY7, HEATR3, CNEP1R1, LINC00919, TOX3, MIR3680-2,
MIR3680-1, LINC02911, CASC16, TENT4B, CES1, POSTN, KCNIP4, RBL2, LINC00547, TPSG1, LINC00332, LINC00548, UFM1, NHLRC3, MIR4305, NKD1, GPR139, ZNF423, MIR320D1, KBTBD7, KBTBD6, LINC00366

Gene list: NCIH1048
disease: carcinoma; small cell lung cancer (lung primary) (Cell Line Ontology, CLO_0007979)
